microRNA set: positive regulation of Rho protein signal transduction
Species: Mus musculus
Database: miEAA, miRPathDB GO Biological process mature

microRNAs (5):
- mmu-miR-186-5p
- mmu-miR-3073a-3p
- mmu-miR-466b-5p
- mmu-miR-466c-5p
- mmu-miR-466o-5p
